# anterograde dendritic transport of messenger ribonucleoprotein complex

Organism: Drosophila melanogaster
Source: Gene Ontology annotations
Aspect: biological process
Evidence codes: IBA biological aspect of ancestor

The directed movement of a messenger ribonucleoprotein complex along microtubules in nerve cell dendrites towards the postsynapse.

Genes annotated directly (1):
- stau (staufen): involved in, IBA

Identifier: GO:0098964
Synonyms: anterograde dendritic transport of mRNA RNP complex
Parent terms: is a anterograde dendritic transport
